Delayed Hypersensitivity
Homo sapiens, Rat Genome Database disease ontology annotations

An increased reactivity to specific antigens mediated not by antibodies but by cells.

Identifier: DOID:9002605
Synonyms: Delayed Hypersensitivities; Tuberculin-Type Hypersensitivities; Tuberculin Type Hypersensitivity; Type IV Hypersensitivities; Type IV Hypersensitivity
Parent terms: is a allergic disease
Child terms with annotated genes: Fanconi-like syndrome (2); allergic contact dermatitis (207)
Evidence codes: EXP inferred from experiment; IDA direct assay; IMP mutant phenotype; ISO sequence orthology

Genes annotated directly (15):
- ALB (albumin): EXP from CTD PMID:19376187
- ANXA1 (annexin A1): ISO PMID:23267026
- CCL2 (C-C motif chemokine ligand 2): ISO PMID:8774140
- CCR1 (C-C motif chemokine receptor 1): IMP PMID:16493073
- CD40 (CD40 molecule): ISO PMID:15210767
- CTSS (cathepsin S): IMP PMID:16631730
- CXCR3 (C-X-C motif chemokine receptor 3): ISO PMID:15884054
- FGF2 (fibroblast growth factor 2): IDA PMID:16507899
- GATA3 (GATA binding protein 3): ISO PMID:16336837
- HLA-DQA1 (major histocompatibility complex, class II, DQ alpha 1): ISO PMID:9834080
- HLA-DQB1 (major histocompatibility complex, class II, DQ beta 1): ISO PMID:9834080
- ICAM1 (intercellular adhesion molecule 1): ISO PMID:8093459
- IFNG (interferon gamma): ISO PMID:3139020
- IL13 (interleukin 13): treatment, ISO PMID:19951958
- IL17A (interleukin 17A): ISO PMID:19373578

Further genes annotated to more specific terms (203):
ABCA6, ACTL9, ADAM17, AHR, AICDA, APOE, ARMC9, ARTN, ASRGL1, ATP1A2, BCL2, BDNF, BMP6, C3, CACNA1D, CALCRL, CARD11, CASP8, CCDC39, CCDC80, CCL11, CCL17, CCL19, CCL20, CCL22,
CCL24, CCL26, CCL27, CCL5, CCR2, CCR3, CCR5, CD36, CD3D, CDK13, CDSN, CIC, CIDEC, CISH, CLDN1, CLDN23, CMA1, CNTN3, COL6A5, CREM, CTLA4, CTSC, CTSE, CUL4B, CX3CL1,
CX3CR1, CXCL10, CXCL2, CYP1A1, CYP4F22, DNAH11, DOCK8, EMB, EMSY, EP300, ETS2, F13A1, F2, FAS, FCGR2A, FCGR3B, FGL2, FLG, FLT1, FYB1, GABBR1, GLB1, GRK2, GSTM1, GSTP1,
GSTT1, HAVCR1, HNMT, HSD11B1, HYDIN, IFI30, IFNL3, IGSF6, IL10, IL13RA1, IL13RA2, IL17F, IL18, IL18BP, IL1A, IL1B, IL2, IL21R, IL23A, IL25, IL2RA, IL31, IL32, IL33, IL4,
IL4R, IL5, IL6, IPCEF1, ITGAM, JAM2, JAM3, KCNJ11, KDR, KMO, LRBA, MAPK8, MBL2, MC1R, MEOX1, MIR155, MIR21, MKI67, MMP3, MMP9, MRC1, MS4A2, MXD1, NAA15, NAMPT,
NAT1, NAT2, NCF4, NFE2L2, NFKBIA, NFKBIZ, NGF, NGFR, NINJ1, NLRC4, NOD1, NPSR1, NTRK1, NUMA1, OGG1, OSMR, OVOL1, PCDH1, PDCD10, PHF11, PHLDA1, PIM1, PLAT, PLCB1, PMM2,
POLE, PPARA, PPIA, PRDX4, PSTPIP1, QPCT, RAB32, RELB, RGS1, RNASE3, S100A8, SAT1, SELE, SELP, SETX, SHARPIN, SHOC2, SLC11A1, SLC2A3, SLC6A1, SLC7A5, SLX1A, SLX4, SOCS1, SOCS2,
SPINK5, SPP1, ST6GAL1, STAC, STAT6, TAP2, TGFB1, TIMD4, TLR2, TLR4, TLR7, TLR8, TMEM79, TMSB10, TNF, TNFAIP6, TNFRSF13B, TRAF3IP2, TRIO, TRPV3, TSLP, UPP1, VDR, VEGFA, VNN1,
VNN2, WASL, ZNF365
